microRNA set: GO0006518 peptide metabolic process
Species: Homo sapiens
Database: miEAA, miRWalk GO mature

microRNAs (17):
- hsa-miR-1-3p
- hsa-miR-125a-5p
- hsa-miR-125b-5p
- hsa-miR-130b-3p
- hsa-miR-140-5p
- hsa-miR-192-5p
- hsa-miR-19b-3p
- hsa-miR-215-5p
- hsa-miR-222-3p
- hsa-miR-24-3p
- hsa-miR-26b-5p
- hsa-miR-30c-5p
- hsa-miR-425-5p
- hsa-miR-484
- hsa-miR-505-3p
- hsa-miR-615-3p
- hsa-miR-935
